# protein K11-linked ubiquitination

Organism: Caenorhabditis elegans
Source: Gene Ontology annotations
Aspect: biological process
Evidence codes: IBA biological aspect of ancestor

A protein ubiquitination process in which ubiquitin monomers are attached to a protein, and then ubiquitin polymers are formed by linkages between lysine residues at position 11 of the ubiquitin monomers. K11-linked polyubiquitination targets the substrate protein for degradation. The anaphase-promoting complex promotes the degradation of mitotic regulators by assembling K11-linked polyubiquitin chains.

Genes annotated directly: involved in, IBA (5):
- apc-1 (Anaphase-promoting complex subunit 1)
- apc-2 (Anaphase-promoting complex subunit 2)
- emb-30 (Abnormal embryogenesis protein 30)
- gfi-3 (Protein gfi-3)
- such-1 (Suppressor of spindle checkpoint defect 1)

Identifier: GO:0070979
Parent terms: is a protein polyubiquitination
